cardiac muscle tissue regeneration (GO:0061026)
Mus musculus, miEAA, GO Annotations indirect mature

microRNAs (5):
- mmu-miR-7b-5p
- mmu-miR-1a-3p
- mmu-miR-146a-3p
- mmu-miR-17-5p
- mmu-miR-375-3p
